# ASAP1

Organism: Homo sapiens
Source: Harmonizome dataset Pathway Commons Protein-Protein Interactions
Set type: interacting protein
Association: protein-protein associations from low-throughput or high-throughput protein-protein interaction data
Measurement: association by data aggregation

ArfGAP with SH3 domain, ankyrin repeat and PH domain 1. This gene encodes an ADP-ribosylation factor (ARF) GTPase-activating protein. The GTPase-activating activity is stimulated by phosphatidylinositol 4,5-biphosphate (PIP2), and is greater towards ARF1 and ARF5, and lesser for ARF6. This gene maybe involved in regulation of membrane trafficking and cytoskeleton remodeling. Alternatively spliced transcript variants encoding different isoforms have been found for this gene. [provided by RefSeq, Oct 2011] (NCBI Entrez Gene Database, 50807)

Genes (192):
ABL1 ABRAXAS2 AGER APC ARAP1 ARAP3 ARF1 ARF6 ARHGAP12 ARHGAP20 ARL1 ASAP2 BABAM2 BCR BMI1 BTK CAD CBL CBLB CBX4 CCDC158 CD2AP CENPF CHD7 CLPX
CLTA CLTB CNOT1 COPA CRK CSK CSNK2A1 CSNK2A2 CSNK2B CSRP1 CTTN DARS1 DIAPH1 DLG1 DNAJB6 DNM1 DNM2 DNM3 DOCK4 DOCK5 DYNC1H1 EGFR ELAVL1 ELMO2 EPS15L1
ERCC6 ERRFI1 FAU FCHSD1 FER FGD6 FRS2 FUS FYB1 FYN GAB1 GAB2 GAREM1 GAREM2 GIT1 GRAP2 GRB2 H1-1 HACD3 HCK HGS HSPG2 HUNK IGF2BP1 IKBKG
INPPL1 IRS1 IRS2 IRS4 ITSN1 KHDRBS1 KHDRBS2 KIRREL1 KRT33A KRT36 LCP2 LRRK1 MAP4K3 MAP4K5 MKI67 MOV10 MYCBP NCK1 NCKAP1 NCKIPSD NISCH NPHP1 ODR4 OPTN PACSIN1
PACSIN2 PACSIN3 PCGF2 PCGF6 PHC1 PHC2 PHC3 PIK3AP1 PIK3C2B PIK3CA PIK3CB PIK3R1 PIK3R2 PIK3R3 PIP5K1A PLCG1 PLD1 PLD2 PPM1B PPP1CA PPP1CC PPP5C PSTPIP1 PSTPIP2 PTK2
PTK2B PTPN11 PTPN12 PTPN18 PTPRA PTPRJ PXN RADIL RBBP6 REPS2 RING1 RNF17 RNF2 RRAGA RUVBL2 SAXO6 SFN SH2D5 SH3GL2 SH3KBP1 SH3PXD2A SH3PXD2B SHC1 SIRPA SKAP2
SLAIN2 SLC25A13 SLC25A5 SLC25A6 SMC3 SMG1 SNX18 SNX9 SOS1 SOS2 SPINDOC SRC STAM STAMBP STAMBPL1 SYNJ1 TAB1 TEC TFG TRIP10 TSG101 TTYH2 UBA52 UBASH3B UBC
UBR4 VAV3 WASL WDHD1 WDR44 WDR6 WDR77 WIPF1 WIPF2 WIPF3 YWHAB YWHAE YWHAG YWHAH YWHAQ YWHAZ ZNF546

Link: http://www.ncbi.nlm.nih.gov/gene/50807
